# Genes expressed by a unique pulmonary EC cluster in the developing lung

Organism: Homo sapiens
Source: Enrichr library Enrichr Users Contributed Lists 2020
Set type: gene lists contributed by users
Resource: https://maayanlab.cloud/Enrichr

Genes (420):
ANKLE1, PBK, CDT1, SASS6, GOLT1B, PEG3, IPO9, NUP85, CTCF, BRCA1, EME1, TK1, BORA, DCTPP1, E2F1, PDCD4, ULBP2, CD109, KIF20B, HAUS7, PARPBP, NEDD1, NCAPH2, KNL1, PLK1,
ULBP1, CASP8AP2, MASTL, SF3B4, HDAC3, BRCA2, MCM7, BUB1B, OXCT1, DDIAS, CCDC18, STIP1, ADGRA3, NRM, POLE, MAD2L1, VEGFB, ECT2, TRAM1, AP1S2, CIT, CDCA8, PSAT1, ERCC6L, NUP160,
CENPK, MTBP, HNRNPDL, RFC5, MMS22L, CEP295, DCTN4, CDKN1A, TTC9C, GAS2L3, DTL, COPZ1, NRGN, NUDT9, BARD1, NUF2, CHAF1B, ARHGDIA, RRM2, TOP2A, KDM5B, KDM6B, CCND2, TIPIN, TUBB4B,
HSP90AA4P, NONO, CDK1, SACK1D, CLSPN, E2F8, CENPM, PPP1R7, GTSE1, CCNB2, UBE2T, BAZ1B, CSE1L, NSG1, RGCC, TCIRG1, NEIL3, LAMB2, RBL1, GNL3, ATAD2, WDHD1, CENPH, POLD2, TMEM109,
CENPF, YBX3, NXT1, PGP, LMF2, GLUD2, FOXM1, RCC1, TTF2, CKS1B, UHRF1, ULBP3, PIM1, CCNF, UPF1, SKA1, ANAPC5, KIF2C, CENPW, ASPM, STT3B, SKA2, FBXO5, PMF1-BGLAP, VPS35,
SRRT, ALG13, ODF2, SEPHS1, ESCO2, RFC3, ZNHIT3, TCOF1, HMMR, RASSF3, LSM3, LMNB1, COPG1, CNOT9, ALG8, MIS18A, HMGB3, ITGA2, CAPRIN1, POLA1, WEE1, FER, RBMX, FIGNL1, HMGB2,
RAB8A, NUP43, USP37, MXD3, CENPE, SUZ12, RAD54B, ANLN, PSMD14, DHFR2, CEP152, LRRCC1, NUDCD2, CDC23, NCAPD3, E2F7, XTBD1, USP1, SPAG5, NSL1, NUDT4, COQ7, MXD4, CDCA7, CPAP,
TUBB6, CUX1, SMC3, IQGAP3, CENPN, RFWD3, PPM1G, CCDC34, CEP76, SPC25, CEP192, TACC3, CEP85, TRIM59, MCM6, CDC20, HFE, ZZZ3, BRIP1, SOX11, PRKD2, POLA2, DNMT1, CHAF1A, PPP2R5D,
CHEK2, PRC1, NCAPH, LBR, KPNB1, GINS3, STIL, NUMA1, MKI67, AAAS, SAE1, NSMCE1, PLK4, ACAT1, TRIP13, ORC6, UBE2C, BTG2, TROAP, DTYMK, RNF26, TMX1, BIRC5, CDC45, HIRIP3,
NCAPD2, CDCA2, NOS3, CCNE1, SLFN5, RAI14, MCM2, WDR76, OTUD4, MYBL2, EXOSC8, PSIP1, SOX4, NDC80, GTF2A1, TAF5, KDM7A, RFC4, RPA2, TUBA1C, DHFR, HELLS, SIVA1, SEC24B, CDCA3,
NUDT5, NEMP1, SYNE2, FAM111A, RACGAP1, HNRNPUL1, MELK, MZT1, CENPA, LPL, TPST1, PARP1, CYP39A1, HNRNPA1L3, DPY30, DBF4, REEP4, SRSF3, TMPO, PHF5A, KIF20A, UTP3, PHF6, HSP90AA1, SMYD4,
TCF19, HAUS4, PPIL1, TFDP1, AURKB, KIF15, VRK1, NCAPG2, PIDD1, MED9, MCMBP, TIPE1, HAUS6, AURKA, DUT, PRPS1, FZR1, SMC4, CEP55, PRIM1, HNRNPA1L2, PRIM2, MCM4, CCNB1, KNSTRN,
MATR3, SMCHD1, MRPL18, TPX2, ADRB2, TUBGCP3, SHCBP1, PMF1, OSBPL2, EZH2, GLUD1, MNS1, CDKN2C, GMNN, ERI1, MED30, OIP5, XPO1, CKAP5, RBM15, MSH6, BLMH, HNRNPA1, HNRNPLL, INCENP,
SLC20A1, MLF1, RANGAP1, CDC25C, NEURL1B, SCAF11, SLBP, HNRNPR, NOP56, NUP50, CDK2, G2E3, TUBG1, DNAH14, DNAJC9, PRR11, SF3B3, ACOT7, STARD8, ZWILCH, NUSAP1, EDNRB, KIF18B, HJURP, HAT1,
NUCLEOLIN, ESPL1, MAP2K1, POLD1, MIS18BP1, NT5DC2, PCNT, RBBP8, HNRNPA3, TFDP3, CBX5, NCAPG, BMP6, CKAP4, FBXL14, MCM9, SPC24, DCK, MCU, DSN1, TBC1D15, CKAP2L, HAUS3, HMGN5, ME2,
NUCKS1, CKS2, MTHFD2, KIF22, ARL4C, PAXIP1, PARD6G, MCM5, BUB1, SPDL1, RIF1, PAQR4, GNA11, E2F2, MIS12, ANP32E, CCNA2, SMC2, TRIM28, NDE1, KIF11, TOPBP1, NAA40, FAF1, FNBP4,
CKAP2, CENPI, PKMYT1, SKA3, RRM1, ASF1B, TBC1D31, COTL1, SELENOH, UBA2, CENPQ, CDKN3, DIAPH3, TYMS, CASP2, CKLF, UCHL3, SSRP1, KIF23, SLK
